phosphodiester
Homo sapiens, Harmonizome dataset GeneRIF Biological Term Annotations

Set type: biological term
Association: gene-biological term associations from literature-supported statements describing functions of genes
Measurement: association by literature curation

Genes (9):
CGAS, DBR1, EIF2AK2, ERCC1, ERCC4, OAS3, RNASEH1, TLR9, TOP1
